Organism: Homo sapiens
Source: miEAA, miRPathDB WikiPathways mature

microRNAs (6):
hsa-miR-200b-3p, hsa-miR-200c-3p, hsa-miR-429, hsa-miR-504-5p, hsa-miR-8065, hsa-miR-8084

microRNA set: GPR40 Pathway
